Organism: Rattus norvegicus
Source: Gene Ontology annotations
Aspect: biological process
Evidence codes: IBA biological aspect of ancestor; IDA direct assay; IEA electronic annotation; ISO sequence orthology

Genes annotated directly (6):
- Slc26a1 (solute carrier family 26 member 1): acts upstream of or within, ISO | involved in, ISO
- Slc26a2 (solute carrier family 26 member 2): involved in, IEA; ISO
- Slc26a5 (solute carrier family 26 member 5): involved in, IDA PMID:24710176; IBA
- Slc26a6 (solute carrier family 26 member 6): involved in, IEA; ISO
- Slc26a7 (solute carrier family 26 member 7): involved in, IBA; IEA; ISO
- Slc26a8 (solute carrier family 26 member 8): involved in, IEA; ISO

Genes annotated directly: involved in, IEA (4):
Slc26a10 Slc26a3 Slc26a4 Slc26a9

Further genes annotated to more specific terms (1):
Agxt

GO term: oxalate transport
The directed movement of oxalate into, out of or within a cell, or between cells, by means of some agent such as a transporter or pore. Oxalate, or ethanedioic acid, occurs in many plants and is highly toxic to animals.
Identifier: GO:0019532
Synonyms: ethanedioate transport; ethanedioic acid transport; oxalic acid transport
Parent terms: is a dicarboxylic acid transport
Child terms with annotated genes: oxalic acid secretion (2)
